Organism: Homo sapiens
Source: miEAA, NPInter mature

microRNAs (1):
- hsa-miR-106a-3p

microRNA set: AC006028.9
